Cell type: Smooth muscle cell, Bladder
Species: Homo sapiens
Database: CellMarker 2.0
Cell Ontology: CL:0000192
Papers: Single-Cell Transcriptomic Map of the Human and Mouse Bladders. Journal of the American Society of Nephrology : JASN 2019 (PMID 31462402)
Tissue: Bladder
Condition: normal

Marker genes (5):
- ACTG2 (actin gamma 2, smooth muscle): experiment (PMID 31462402)
- CNN1 (calponin 1): experiment (PMID 31462402)
- DES (desmin): experiment (PMID 31462402)
- TAGLN (transgelin): experiment (PMID 31462402)
- TPM2 (tropomyosin 2): experiment (PMID 31462402)
